Teratoma
Homo sapiens, Enrichr library Rare Diseases GeneRIF Gene Lists

Set type: genes associated with a disease
Resource: https://www.ncbi.nlm.nih.gov/gene/about-generif

Genes (199):
AHR, SOX7, PPP2R2A, EDARADD, PTK7, TP63, MNX1, PCGF6, TBXT, ZBTB16, TOP2A, GPER1, REST, MIR372, COQ4, NTRK1, EZH2, ATP1A3, NGFR, HDAC9, HMGA2, PTGS2, MIR367, MIR302A, PRNP,
CBX5, ITGB3, GRIN2B, SRA1, ATP1A1, CDH1, BSCL2, CHEK2, SPP1, GZMA, EGFR, NANOGP8, ERBB2, AURKA, GHRL, HDAC1, DDX4, PDX1, BAK1, GRN, APAF1, IGF2BP3, FAS, ATF7IP, CA9,
DMRT1, HOTAIR, HLA-G, HIF1A, S100P, BAX, SMARCA4, PAX6, CHAC2, KMT2A, KRT10, TOP1, MESD, THBS1, TGFB1, MIR371A, EPCAM, MIR221, EPAS1, TNP2, KITLG, CLPTM1L, MCL1, ARG1, BRAF,
SMAD2, RASSF1, BRD4, F11R, CLDN6, DCX, SALL1, EIF1AX, HMGA1, CD226, ERAS, CDKN2A, POMC, FOXA2, PTCH1, ARID3A, BCL2, PKP2, DDX3Y, SATB2, AMH, FGF2, FYN, PIN1, FGFR1,
PADI4, GSTM2, CBX3, DLK1, SOX2, NGF, CDKN1B, OTX2, PTEN, CD1A, KLF4, SALL4, PYY, MME, SENP1, SMAD3, LIN28B, ITGAV, NPY2R, SMARCB1, VHL, ESR1, EWSR1, PRMT5, PITX2,
GSTP1, CCNA1, MIR122, TCL1A, SPRY4, MIR222, INHBB, SULF1, PTTG1, IL6, NODAL, CBL, AHNAK, SULF2, TERT, GSTT1, KRAS, PODXL, LEP, SMN1, ETS1, TCF12, LIN28A, E2F2, TP53,
GFRA1, LEFTY1, GDF3, HOXB4, GJA1, GSTM1, PIWIL1, AKT1, BMP1, NR5A1, MAP2, CHAC1, SHH, ABCB1, TNF, WNT5B, YAP1, SOX8, UCN, CCND1, LEFTY2, MYC, ID1, TDRG1, KIT,
CNOT9, TEAD4, KDM1A, MUC16, VEGFA, BCL2L1, DNMT1, CDX2, NANOG, GATA3, ASXL3, KRT18, SOX17, PARP1, PROM1, TAF3, GATA6, POU5F1, NPY1R, ESR2, MIR373, BIRC5, GZMB, APC
